# PMC10935305__F9

Organism: Homo sapiens
Source: Harmonizome dataset PFOCR Pathway Figure Associations 2024
Set type: pathway
Association: protein-pathway associations extracted from figures in published literature
Measurement: association by literature curation

Graphical illustration of the interaction between the gut microbial SCFA-induced Nrf2 redox signaling pathway and LPS/ROS facilitated systemic inflammatory cytokines (Pathway Figure Optical Character Recognition, )

Genes (9):
- CAT (catalase)
- GSTA4 (glutathione S-transferase alpha 4)
- MT-CO2 (mitochondrially encoded cytochrome c oxidase II)
- MYD88 (MYD88 innate immune signal transduction adaptor)
- NLRP3 (NLR family pyrin domain containing 3)
- NQO1 (NAD(P)H quinone dehydrogenase 1)
- TLR2 (toll like receptor 2)
- TLR4 (toll like receptor 4)
- TRAF6 (TNF receptor associated factor 6)

Study: PMC10935305
Link: https://pfocr.wikipathways.org/figures/PMC10935305__F9.html
